Norovirus Hu/GII-4/CGMH13/2007/TW full_polyprotein 1..1699
Homo sapiens, Enrichr library Virus-Host PPI P-HIPSTer 2020

Set type: human proteins that interact, or are predicted to interact, with a virus or viral protein
Resource: http://phipster.org/

Genes (53):
EZR SRPK2 HSP90AA1 SRC TRAF2 PLEC CD8A BRCA1 LILRB1 TRIB3 BAG3 SQSTM1 TERF1 TAP2 YWHAG CDK2 MSN YWHAQ APP VCP EP300 CUL1 SFN TP53 DIAPH1
YWHAH TERF2 VCAM1 YWHAZ ABL1 F2 STAT3 ATM PKM GRB2 CALR FN1 YWHAB CBX5 HSP90AB1 GSK3B CUL3 CTNNB1 EVL VARS1 CSNK2A1 FASLG YWHAE WASF1 SUMO2
STAT1 ESR1 NPM1
